# Bifid Scrotum

Organism: Homo sapiens
Source: Harmonizome dataset DisGeNET Gene-Disease Associations
Set type: disease
Association: gene-disease associations curated from genetic association studies
Measurement: genetic association by data aggregation from genome-wide association and other genetic association studies

Midline indentation or cleft of the scrotum. (Human Phenotype Ontology, HP_0000048)

Genes (29):
- COLEC10 (collectin subfamily member 10)
- HOXD13 (homeobox D13)
- MTM1 (myotubularin 1)
- DACT1 (dishevelled binding antagonist of beta catenin 1)
- MNX1 (motor neuron and pancreas homeobox 1)
- AR (androgen receptor)
- FZD2 (frizzled class receptor 2)
- KIFBP (kinesin family binding protein)
- HOXA13 (homeobox A13)
- TFAP2A (transcription factor AP-2 alpha)
- CYB5A (cytochrome b5 type A)
- SALL1 (spalt like transcription factor 1)
- SOX9 (SRY-box transcription factor 9)
- NR5A1 (nuclear receptor subfamily 5 group A member 1)
- SEMA3E (semaphorin 3E)
- SPECC1L (sperm antigen with calponin homology and coiled-coil domains 1 like)
- POR (cytochrome p450 oxidoreductase)
- HSD3B2 (hydroxy-delta-5-steroid dehydrogenase, 3 beta- and steroid delta-isomerase 2)
- FGFR2 (fibroblast growth factor receptor 2)
- SRY (sex determining region Y)
- SRD5A2 (steroid 5 alpha-reductase 2)
- DHCR7 (7-dehydrocholesterol reductase)
- BUB1B (BUB1 mitotic checkpoint serine/threonine kinase B)
- MYRF (myelin regulatory factor)
- CDH11 (cadherin 11)
- FAT4 (FAT atypical cadherin 4)
- CHD7 (chromodomain helicase DNA binding protein 7)
- MAMLD1 (mastermind like domain containing 1)
- IRF6 (interferon regulatory factor 6)

Link: https://www.disgenet.org/browser/0/1/0/C0341787
